microRNA set: KIAA1024L
Species: Homo sapiens
Database: miEAA, miRTarBase mature

microRNAs (3):
hsa-miR-3184-3p, hsa-miR-3688-3p, hsa-miR-8068
